folate import into mitochondrion (GO:1904947)
Homo sapiens, miEAA, GO Annotations indirect mature

microRNAs (62):
- hsa-let-7b-5p
- hsa-miR-1236-3p
- hsa-miR-1247-3p
- hsa-miR-132-3p
- hsa-miR-141-5p
- hsa-miR-16-5p
- hsa-miR-194-5p
- hsa-miR-212-3p
- hsa-miR-25-3p
- hsa-miR-3137
- hsa-miR-3160-3p
- hsa-miR-32-5p
- hsa-miR-339-5p
- hsa-miR-363-3p
- hsa-miR-367-3p
- hsa-miR-3689d
- hsa-miR-377-5p
- hsa-miR-4287
- hsa-miR-4422
- hsa-miR-4469
- hsa-miR-4487
- hsa-miR-455-3p
- hsa-miR-4676-5p
- hsa-miR-4685-3p
- hsa-miR-4691-5p
- hsa-miR-4704-3p
- hsa-miR-4713-5p
- hsa-miR-4722-5p
- hsa-miR-4753-3p
- hsa-miR-4768-3p
- hsa-miR-4768-5p
- hsa-miR-4775
- hsa-miR-4795-3p
- hsa-miR-483-3p
- hsa-miR-501-5p
- hsa-miR-558
- hsa-miR-5681b
- hsa-miR-575
- hsa-miR-578
- hsa-miR-590-3p
- hsa-miR-6086
- hsa-miR-6134
- hsa-miR-629-3p
- hsa-miR-6499-3p
- hsa-miR-6515-3p
- hsa-miR-6516-5p
- hsa-miR-668-3p
- hsa-miR-6792-3p
- hsa-miR-6799-5p
- hsa-miR-6809-3p
- hsa-miR-6833-3p
- hsa-miR-6835-3p
- hsa-miR-6851-5p
- hsa-miR-6858-3p
- hsa-miR-6867-3p
- hsa-miR-6880-5p
- hsa-miR-7113-3p
- hsa-miR-7847-3p
- hsa-miR-9-3p
- hsa-miR-92a-3p
- hsa-miR-92b-3p
- hsa-miR-98-5p
